GO term: enterobactin binding
Species: Mus musculus
Database: Gene Ontology annotations
Description: Binding to enterobactin.
Identifier: GO:1903981
Synonyms: enterochelin binding
Parent terms: is a macrolide binding; is a anion binding; is a heterocyclic compound binding
Aspect: molecular function
Evidence codes: IBA biological aspect of ancestor; IEA electronic annotation; ISO sequence orthology; ISS sequence or structural similarity

Genes annotated directly (2):
- Lcn2 (lipocalin 2): enables, ISS; ISO; IEA
- Alb (albumin): enables, ISS; IBA; IEA; ISO
